PMC5728719-elife-28415-fig2-data1.xlsx-13 Front V 15 Front DE Up txt-Name
Homo sapiens, Enrichr library Rummagene signatures

Study: PMC5728719
Set type: gene sets mined from supplementary tables of open-access papers
Resource: https://rummagene.com/

Labelled up (170):
ACAN, ADAMTS2, ADAMTSL1, ADGRB2, AGR3, ANKRD22, AR, ARHGEF33, ATP1B4, BMP4, BNC1, CAPSL, CBLN4, CDH10, CHRNA1, CHRNA6, CNGB1, CNIH3, CNTF, COL15A1, COL9A1, CRACDL, CRNN, CSMD3, CTSZ,
CYP11A1, CYSLTR1, DAGLA, DAZ1, DAZ2, DAZ3, DAZ4, DAZL, DGKI, DLK1, DOCK3, DRAXIN, DSCAML1, EPHA6, ESM1, F2RL2, FOXN1, FRMPD1, FRMPD3, GAB3, GABRB3, GALNT17, GAP43, GCNT4, GFRA2,
GPR157, GRB14, GREM2, GRID2, GRM3, GRM4, GYS2, HAO1, HAPLN2, HBG1, HBG2, HNF4G, IFI30, IGFBP1, IGSF9, IL1RAPL1, IL22RA1, INSC, ITPR3, KATNAL2, KCNE4, KCNQ4, KIAA1755, KIF3C, KLF9,
KLHL30, LAMA3, LMTK1, LRIG1, LRRN2, LTK, MAP3K7CL, MAPK10, MB, MBL2, MGAT5B, MID2, MOB3C, MSLN, MUSTN1, MYH13, MYH7, MYO7A, NEB, NFASC, NRXN3, NSUN7, NT5C1A, NTN3, NTRK1,
OPRD1, OPRL1, OSR1, OTOR, P2RY2, PARP9, PCARE, PCSK1, PTH, QRFPR, RAB44, RAI1, RAMP3, RANBP3L, RAP2A, REEP6, RGS1, RIN3, RNF213, RORB, RSPO3, RUNDC3A, SACK1B, SCARF1, SEC16B,
SELP, SEMA6B, SFRP5, SGIP1, SHC4, SLC12A1, SLC12A3, SLC16A2, SLC1A3, SLC22A16, SLC24A2, SLC25A40, SLC28A3, SLC7A14, SMPD3, SOX10, SPTLC3, SRMS, SSC4D, STAC, STK32C, STMN4, SULT1C3, SULT1C4, SYNDIG1L,
SYT12, SYT16, TACSTD2, TAFA5, TAGLN2, TEK, TEKT5, TENT5D, TMEM132B, TNC, TNFRSF8, TRPM1, TRPV3, USH1G, VIP, VNN1, VSIR, VSX2, VWA1, ZNF703
